Organism: Homo sapiens
Source: LncTarD

Positively regulated targets (1):
- SAPCD2 (suppressor APC domain containing 2): Nasopharynx carcinoma, transcriptional regulation, cell proliferation(+);cell invasion(+);cell migration(+);tumorigenesis(+); PMID 31173488

Regulator (lncRNA or gene): PXN-AS1-L
